Organism: Mus musculus
Source: miEAA, miRTarBase mature

microRNAs (2):
mmu-miR-136-5p mmu-miR-7b-5p

microRNA set: Lmo2
